# ionotropic glutamate receptor signaling pathway

Organism: Drosophila melanogaster
Source: Gene Ontology annotations
Aspect: biological process
Evidence codes: IBA biological aspect of ancestor; IDA direct assay; IEA electronic annotation; IMP mutant phenotype

The series of molecular signals initiated by glutamate binding to a glutamate receptor on the surface of the target cell, followed by the movement of ions through a channel in the receptor complex, and ending with the regulation of a downstream cellular process, e.g. transcription.

Genes annotated directly (2):
- Nmdar1 (NMDA receptor 1): involved in, IDA PMID:15823532; IMP PMID:15823532; IBA; IEA
- Nmdar2 (NMDA receptor 2): involved in, IDA PMID:15823532

Genes annotated directly: involved in, IEA (11):
- GluRIIC (Glutamate receptor IIC)
- GluRIA (Glutamate receptor IA)
- KaiR1D (Kainate-type ionotropic glutamate receptor subunit 1D)
- Ekar (Eye-enriched kainate receptor)
- Grik (grik)
- GluRIID (Glutamate receptor IID)
- GluRIIE (Glutamate receptor IIE)
- GluRIIA (Glutamate receptor IIA)
- clumsy (clumsy)
- GluRIIB (Glutamate receptor IIB)
- CG11155 (uncharacterized protein)

Identifier: GO:0035235
Synonyms: ionotropic glutamate receptor signalling pathway
Parent terms: is a glutamate receptor signaling pathway; is a ligand-gated ion channel signaling pathway
